Organism: Homo sapiens
Source: TFLink, small-scale evidence

Targets (15):
- CD70 (CD70 molecule): inferred by curator [TRRUST]; PMID 29087512, 21192791
- CIITA (class II major histocompatibility complex transactivator): chromatin immunoprecipitation assay, inferred by curator [GTRD, TRRUST]; PMID 29087512, 1505960, 27924024
- COL1A2 (collagen type I alpha 2 chain): chromatin immunoprecipitation assay, inferred by curator [HTRI, TRRUST]; PMID 16464847, 29087512, 22900683
- FGF1 (fibroblast growth factor 1): chromatin immunoprecipitation assay, inferred by curator [GTRD, TRRUST]; PMID 22415835, 29087512, 27924024, 20189986
- HDAC1 (histone deacetylase 1): inferred by curator [TRRUST]; PMID 16464847, 29087512
- HLA-DMB (major histocompatibility complex, class II, DM beta): inferred by curator [TRRUST]; PMID 11889043, 29087512
- HLA-DOB (major histocompatibility complex, class II, DO beta): inferred by curator [TRRUST]; PMID 29087512, 12938212
- HLA-DPB1 (major histocompatibility complex, class II, DP beta 1): inferred by curator [TRRUST]; PMID 11889043, 29087512
- HLA-DRA (major histocompatibility complex, class II, DR alpha): inferred by curator [TRRUST]; PMID 11889043, 29087512
- IL5RA (interleukin 5 receptor subunit alpha): chromatin immunoprecipitation assay, inferred by curator [GTRD, TRRUST]; PMID 10330134, 10706293, 29087512, 27924024
- ITGAL (integrin subunit alpha L): inferred by curator [TRRUST]; PMID 29087512, 21192791
- MAP1A (microtubule associated protein 1A): chromatin immunoprecipitation assay, inferred by curator [GTRD, ReMap, TRRUST]; PMID 12411430, 29087512, 29126285, 27924024
- MSLN (mesothelin): inferred by curator [TRRUST]; PMID 29087512, 23025254
- MYC (MYC proto-oncogene, bHLH transcription factor): chromatin immunoprecipitation assay, inferred by curator [FANTOM4_via_DoRothEA, GTRD, TRRUST]; PMID 12032779, 10828444, 20211142, 27924024, 10918054, 29087512
- PCNA (proliferating cell nuclear antigen): chromatin immunoprecipitation assay, inferred by curator [GTRD, ORegAnno, PAZAR, ReMap, TRRUST]; PMID 29126285, 10336433, 26578589, 18971253, 27924024, 29087512

Transcription factor: RFX1 (regulatory factor X1)
